Organism: Homo sapiens
Source: Harmonizome dataset HMDB Metabolites of Enzymes
Set type: metabolite
Association: protein-metabolite associations by manual literature curation
Measurement: association by literature curation

Genes (108):
- AGK (acylglycerol kinase)
- AKAP13 (A-kinase anchoring protein 13)
- ARAF (A-Raf proto-oncogene, serine/threonine kinase)
- ARHGAP29 (Rho GTPase activating protein 29)
- ARHGAP45 (Rho GTPase activating protein 45)
- ARHGEF2 (Rho/Rac guanine nucleotide exchange factor 2)
- ARHGEF28 (Rho guanine nucleotide exchange factor 28)
- AWAT1 (acyl-CoA wax alcohol acyltransferase 1)
- AWAT2 (acyl-CoA wax alcohol acyltransferase 2)
- BRAF (B-Raf proto-oncogene, serine/threonine kinase)
- CDC42BPA (CDC42 binding protein kinase alpha)
- CDC42BPB (CDC42 binding protein kinase beta)
- CDC42BPG (CDC42 binding protein kinase gamma)
- CDIPT (CDP-diacylglycerol--inositol 3-phosphatidyltransferase)
- CDS1 (CDP-diacylglycerol synthase 1)
- CDS2 (CDP-diacylglycerol synthase 2)
- CEL (carboxyl ester lipase)
- CHPT1 (choline phosphotransferase 1)
- CIT (citron rho-interacting serine/threonine kinase)
- DAGLA (diacylglycerol lipase alpha)
- DAGLB (diacylglycerol lipase beta)
- DEF8 (differentially expressed in FDCP 8 homolog)
- DGAT1 (diacylglycerol O-acyltransferase 1)
- DGAT2 (diacylglycerol O-acyltransferase 2)
- DGAT2L6 (diacylglycerol O-acyltransferase 2 like 6)
- DGKA (diacylglycerol kinase alpha)
- DGKB (diacylglycerol kinase beta)
- DGKD (diacylglycerol kinase delta)
- DGKE (diacylglycerol kinase epsilon)
- DGKG (diacylglycerol kinase gamma)
- DGKH (diacylglycerol kinase eta)
- DGKI (diacylglycerol kinase iota)
- DGKK (diacylglycerol kinase kappa)
- DGKQ (diacylglycerol kinase theta)
- GAL3ST1 (galactose-3-O-sulfotransferase 1)
- GMIP (GEM interacting protein)
- KSR1 (kinase suppressor of ras 1)
- KSR2 (kinase suppressor of ras 2)
- LIPC (lipase C, hepatic type)
- LIPE (lipase E, hormone sensitive type)
- LIPF (lipase F, gastric type)
- LIPG (lipase G, endothelial type)
- LPL (lipoprotein lipase)
- MOGAT1 (monoacylglycerol O-acyltransferase 1)
- MOGAT2 (monoacylglycerol O-acyltransferase 2)
- MOGAT3 (monoacylglycerol O-acyltransferase 3)
- MYO9B (myosin IXB)
- PCYT1A (phosphate cytidylyltransferase 1A, choline)
- PGS1 (phosphatidylglycerophosphate synthase 1)
- PITPNM1 (phosphatidylinositol transfer protein membrane associated 1)
- PLCB1 (phospholipase C beta 1)
- PLCB2 (phospholipase C beta 2)
- PLCB3 (phospholipase C beta 3)
- PLCB4 (phospholipase C beta 4)
- PLCD1 (phospholipase C delta 1)
- PLCD3 (phospholipase C delta 3)
- PLCD4 (phospholipase C delta 4)
- PLCE1 (phospholipase C epsilon 1)
- PLCG1 (phospholipase C gamma 1)
- PLCG2 (phospholipase C gamma 2)
- PLCH1 (phospholipase C eta 1)
- PLCH2 (phospholipase C eta 2)
- PLCZ1 (phospholipase C zeta 1)
- PLEKHM1 (pleckstrin homology and RUN domain containing M1)
- PLEKHM3 (pleckstrin homology domain containing M3)
- PLPP1 (phospholipid phosphatase 1)
- PLPP2 (phospholipid phosphatase 2)
- PLPP3 (phospholipid phosphatase 3)
- PNLIP (pancreatic lipase)
- PNLIPRP1 (pancreatic lipase related protein 1)
- PNLIPRP2 (pancreatic lipase related protein 2 (gene/pseudogene))
- PNLIPRP3 (pancreatic lipase related protein 3)
- PNPLA2 (patatin like domain 2, triacylglycerol lipase)
- PNPLA3 (patatin like domain 3, 1-acylglycerol-3-phosphate O-acyltransferase)
- PNPLA4 (patatin like domain 4, phospholipase and triacylglycerol lipase)
- PRKCA (protein kinase C alpha)
- PRKCB (protein kinase C beta)
- PRKCD (protein kinase C delta)
- PRKCE (protein kinase C epsilon)
- PRKCG (protein kinase C gamma)
- PRKCH (protein kinase C eta)
- PRKCI (protein kinase C iota)
- PRKCQ (protein kinase C theta)
- PRKCZ (protein kinase C zeta)
- PRKD1 (protein kinase D1)
- PRKD2 (protein kinase D2)
- PRKD3 (protein kinase D3)
- RAF1 (Raf-1 proto-oncogene, serine/threonine kinase)
- RAPGEF2 (Rap guanine nucleotide exchange factor 2)
- RASGRP1 (RAS guanyl releasing protein 1)
- RASGRP2 (RAS guanyl releasing protein 2)
- RASGRP4 (RAS guanyl releasing protein 4)
- RASSF1 (Ras association domain family member 1)
- ROCK1 (Rho associated coiled-coil containing protein kinase 1)
- ROCK2 (Rho associated coiled-coil containing protein kinase 2)
- SGMS1 (sphingomyelin synthase 1)
- SGMS2 (sphingomyelin synthase 2)
- SLC27A1 (solute carrier family 27 member 1)
- STAC3 (SH3 and cysteine rich domain 3)
- TNS2 (tensin 2)
- TRPC3 (transient receptor potential cation channel subfamily C member 3)
- TRPC6 (transient receptor potential cation channel subfamily C member 6)
- TRPC7 (transient receptor potential cation channel subfamily C member 7)
- UNC13A (unc-13 homolog A)
- UNC13B (unc-13 homolog B)
- UNC13C (unc-13 homolog C)
- VAV2 (vav guanine nucleotide exchange factor 2)
- VAV3 (vav guanine nucleotide exchange factor 3)

Gene set: DG(20:4n3/0:0/20:5n3)
Link: http://www.hmdb.ca/metabolites/HMDB56378
